Gene set: IKZF1
Species: Homo sapiens
Database: Enrichr library Transcription Factor PPIs
Set type: proteins that physically interact with the named protein or belong to its complex

Genes (42):
NOTCH1 HDAC1 SIN3A UBA2 HDAC5 CDK2AP2 TDG FOXP3 AP2M1 HDAC7 UBC CTBP2 SAP18 IKZF4 IKZF5 CSNK2A1 HDAC4 TAT IKZF2 TBP ULK1 SMARCE1 SIN3B CHD3 SMARCA2
RBBP8 UBE2I HDAC2 GTF2B RBBP4 PIAS2 HDAC3 NUDT21 CSNK1G1 SMARCA4 PIAS3 CTBP1 CHD4 IKZF3 GATA1 SMARCC1 SUMO1
